P02778 Sulfate assimilation
Mus musculus, miEAA, miRWalk Pathways mature

microRNAs (2):
mmu-miR-19b-3p, mmu-miR-301b-3p
